Organism: Homo sapiens
Source: ChEA3 tissue library, all tissues
Content: genes co-expressed with the factor in samples of this tissue

Co-expressed genes (300):
CTC-563A5.4 SPIRE2 ZBTB8A MTND5P16 RP11-343C2.7 ZNF556 TMEM192 GATD1 C15orf40 OPA3 FAM221A L2HGDH NTRK3 SBF2 HERC2P8 RP11-430H12.2 HERC2P5 METTL2B SLC35E3 TSLIG3C ZNF793 HCAR1 RNFT2 GABPB2 WDR90
ZBTB8B MCF2L2 ARX PLEKHH3 SLC9A4 NDUFV3 DISP2 DNAL1 RPS2P41 IFT22 RILPL1 UBXN2A MGC2752 FBXO24 RP11-804M7.1 RP11-536L3.4 PLXNA3 AACS ZNF283 SPC25 GTF2IRD2 TCF23 AP4S1 RP11-597G23.1 ZNF785
RP11-331G2.6 XPNPEP3 CH17-140K24.5 CA5A KIF18B LMX1B OLA1P2 RP11-307A17.2 IQANK1 PEX26 PLPP2 OPHN1 CMB9-22P13.1 KCNG4 CTC-278L1.1 CTD-2525I3.8 ZNF445 AC156455.2 C6orf141 ZKSCAN3 RPS6KA5 ZNF850 C6orf132 CDKL5 PCDHA4
YWHAQP5 YIPF4 CSNK1E PDE4C GEMIN6 ZNF8 CCNB3P1 C2orf81 EFCAB11 WDR62 CEP89 TONSL AC006355.3 DLG5 RPS6P20 SEMA4C ADGRD2 SOX13 AC074019.2 RASEF LINC03042 RP5-1000K24.2 HAP1 ZNF70 ING5
USHBP1 TRPM4 HTR1D ACBD7 RPP14 SACK1H ORC4 OLA1P3 CLCN2 TINCR CMC2 COA7 DRAXIN WTIP TRIM72 PPP1R13L FTLP10 WDR97 PHF21B ENTREP3 ZNF26 PCGF2 SMARCA4 EPHB4 IRGQ
DDX51 DPYSL5 AGO3 SACK1F RP3-509L4.3 EPN1 RP11-30P6.1 TRIM73 DAND5 RP11-586D19.1 ZDHHC24 WNT9B SH2D3A CNKSR3 RP11-153I24.5 CLBA1 SYNE4 ZNF774 AL354828.2 KCTD19 ZNF674 RP1-106C24.1 CLN3 GNRHR2 CACNA1D
HINFP STAP2 GNPTG TSPAN10 SPRED3 KLHL33 C4orf36 ARPIN MYL6B CRPPA SCAND2P GPR82 TACC2 FBXL18 FAM110D CSPG4P12 OR7E94P ZNF382 EEF1DP4 SRGAP3 SPRYD4 ZYG11A ZNF506 BNIP3P28 MEX3A
MPV17L TMPRSS12 CARD14 TYRO3 ZNF716 IGHVII-20-3 ZNF554 CATSPERG METTL21A TMEM145 QPCTL IGHVII-30-43 PROSER3 RP11-77H9.1 ANKS3 CHST12 LRTOMT FAM227A METTL6 AC110926.4 PLCD3 NPFFR1 SMYD4 ARMC9 ZNF470
LTBR CYP27C1 RAD51D CSMD2 MAP3K13 FUT2 NMNAT1 TTC3 KIAA1549 CACUL1 C5AR2 FAAP24 RGS12 PLCXD1 AC111200.2 RPGRIP1L DHODH ZNF462 ARMC10 LETM1P2 AP1M1 TRIM16L SAG IZUMO2 METTL2A
C2orf92 MTND4P30 CEACAM19 RPS6KL1 TSSC2 PCDHB13 NFX1 SLC27A5 RP11-286N22.8 ODAPH AARD RDH13 MAPKAPK5 HSPE1P10 NCMAP XKR4 PKD1L2 CHD6 NME6 ZNF428 PLIN5 CFAP97D1 RP11-505K9.3 ADAMTSL3 GINS4
SYAP1 CRX BMPR1A TLCD2 SHANK2 CCDC169 ADGRG2 KPNA5 MTND2P12 SLC19A4P SPACA9 GTF2F2P1 OPRD1 RBSN AP006285.1 AP006285.2 CCDC38 LRCH3 DECR2 FOXL2NB PIF1 RP11-551L14.4 ZNF431 HECW1 MSANTD3-TMEFF1
CFAP74 ZNF587 MORN3 PAK3 GJC1 PARD6G IGSF3 CAMSAP3 FBXO27 GATAD1 ZNF891 MARVELD3 FER1L4 HUNK USP8 LIN7B PRR19 TMPRSS11BNL HDIP1 SRGAP1 MIR1915HG PUS1 CTB-167G5.6 ZNF419 ZNF835

Transcription factor: GTF2IRD1 (GTF2I repeat domain containing 1)
